# negative regulation of leucine import (GO:0060358)

Organism: Homo sapiens
Source: miEAA, GO Annotations indirect mature

microRNAs (80):
- hsa-miR-204-5p
- hsa-miR-6761-5p
- hsa-miR-5008-5p
- hsa-miR-6516-5p
- hsa-miR-6780a-3p
- hsa-miR-6881-3p
- hsa-miR-507
- hsa-miR-877-3p
- hsa-miR-1307-3p
- hsa-miR-5006-3p
- hsa-miR-6845-3p
- hsa-miR-450b-5p
- hsa-miR-1238-3p
- hsa-miR-4279
- hsa-miR-3199
- hsa-miR-484
- hsa-miR-4438
- hsa-miR-557
- hsa-miR-4722-3p
- hsa-miR-4303
- hsa-miR-365b-5p
- hsa-miR-6783-3p
- hsa-miR-575
- hsa-miR-4284
- hsa-miR-3124-3p
- hsa-miR-365a-5p
- hsa-miR-3680-3p
- hsa-miR-4257
- hsa-miR-4251
- hsa-miR-670-3p
- hsa-miR-4685-3p
- hsa-miR-377-3p
- hsa-miR-6741-3p
- hsa-miR-1273h-3p
- hsa-miR-6852-5p
- hsa-miR-6890-3p
- hsa-miR-139-3p
- hsa-miR-3182
- hsa-miR-1247-3p
- hsa-miR-562
- hsa-miR-5697
- hsa-miR-2276-3p
- hsa-miR-4638-5p
- hsa-miR-4676-5p
- hsa-miR-6832-3p
- hsa-miR-4755-5p
- hsa-miR-4287
- hsa-miR-4258
- hsa-miR-150-5p
- hsa-miR-564
- hsa-miR-939-3p
- hsa-miR-493-3p
- hsa-miR-6742-3p
- hsa-miR-1253
- hsa-miR-1228-3p
- hsa-miR-1281
- hsa-miR-8052
- hsa-miR-3678-3p
- hsa-miR-5091
- hsa-miR-1976
- hsa-miR-4329
- hsa-miR-6749-3p
- hsa-miR-6792-3p
- hsa-miR-6814-5p
- hsa-miR-7111-3p
- hsa-miR-6727-3p
- hsa-miR-1304-3p
- hsa-miR-4691-5p
- hsa-miR-27b-3p
- hsa-miR-521
- hsa-miR-6770-5p
- hsa-miR-6778-3p
- hsa-miR-211-5p
- hsa-miR-623
- hsa-miR-4485-5p
- hsa-miR-1226-3p
- hsa-miR-1343-3p
- hsa-miR-7110-3p
- hsa-miR-6747-3p
- hsa-miR-7151-3p
